microRNA set: positive regulation of cytokinesis (GO:0032467)
Species: Mus musculus
Database: miEAA, GO Annotations indirect mature

microRNAs (63):
- mmu-let-7b-5p
- mmu-let-7d-5p
- mmu-miR-1195
- mmu-miR-124-3p
- mmu-miR-126a-5p
- mmu-miR-129-5p
- mmu-miR-133a-3p
- mmu-miR-136-5p
- mmu-miR-143-3p
- mmu-miR-145a-5p
- mmu-miR-150-5p
- mmu-miR-155-5p
- mmu-miR-15a-5p
- mmu-miR-17-5p
- mmu-miR-1904
- mmu-miR-1906
- mmu-miR-1958
- mmu-miR-1a-3p
- mmu-miR-204-5p
- mmu-miR-223-3p
- mmu-miR-24-3p
- mmu-miR-26a-5p
- mmu-miR-296-3p
- mmu-miR-298-5p
- mmu-miR-301b-3p
- mmu-miR-3067-5p
- mmu-miR-3089-5p
- mmu-miR-3098-3p
- mmu-miR-30e-5p
- mmu-miR-31-5p
- mmu-miR-324-3p
- mmu-miR-329-3p
- mmu-miR-330-5p
- mmu-miR-340-5p
- mmu-miR-3572-3p
- mmu-miR-362-3p
- mmu-miR-362-5p
- mmu-miR-363-5p
- mmu-miR-425-5p
- mmu-miR-466d-5p
- mmu-miR-466f-3p
- mmu-miR-466i-3p
- mmu-miR-466i-5p
- mmu-miR-466k
- mmu-miR-466l-3p
- mmu-miR-466l-5p
- mmu-miR-467f
- mmu-miR-489-3p
- mmu-miR-5101
- mmu-miR-5114
- mmu-miR-5127
- mmu-miR-5135
- mmu-miR-544-3p
- mmu-miR-669f-3p
- mmu-miR-669n
- mmu-miR-686
- mmu-miR-703
- mmu-miR-712-5p
- mmu-miR-741-3p
- mmu-miR-758-3p
- mmu-miR-7b-5p
- mmu-miR-804
- mmu-miR-9-5p
